Organism: Candidozyma auris
Source: Gene Ontology annotations
Aspect: molecular function
Evidence codes: IEA electronic annotation

Genes annotated directly: enables, IEA (17):
CJI97_001127 CJI97_003509 CJI97_003859 B9J08_000063 CJI97_001811 CJI97_005213 CJI97_002907 CJI97_004949 CJI97_001950 B9J08_002406 CJI97_000276 B9J08_002767 CJI97_002822 CJI97_001198 CJI97_002112 CJI97_000069 CJI97_002095

GO term: threonine-type endopeptidase activity
Catalysis of the hydrolysis of internal peptide bonds in a polypeptide chain by a mechanism in which the hydroxyl group of a threonine residue at the active center acts as a nucleophile.
Identifier: GO:0004298
Synonyms: threonine endopeptidase activity
Parent terms: is a endopeptidase activity; is a threonine-type peptidase activity
